Organism: Homo sapiens
Source: Gene Ontology annotations
Aspect: molecular function
Evidence codes: IDA direct assay

Genes annotated directly (1):
- RNGTT: enables, IDA PMID:21636784

Further genes annotated to more specific terms (1):
THG1L

GO term: RNA guanylyltransferase activity
Catalysis of the posttranscriptional addition of a guanyl residue to the 5' end of an RNA molecule.
Identifier: GO:0008192
Parent terms: is a guanylyltransferase activity; is a catalytic activity, acting on RNA
Child terms with annotated genes: mRNA guanylyltransferase activity (1); tRNA guanylyltransferase activity (1)
